Organism: Schizosaccharomyces pombe
Source: Gene Ontology annotations
Aspect: biological process
Evidence codes: IEA electronic annotation

Genes annotated directly (1):
- imt1 (inositol phosphorylceramide mannosyltransferase activity Imt1): involved in, IEA

Further genes annotated to more specific terms (7):
aur1, imt2, imt3, kei1, pvg2, scs7, sur2

GO term: glycosphingolipid biosynthetic process
The chemical reactions and pathways resulting in the formation of a glycosphingolipid, a compound composed of a ceramide backbone covalently linked to at least one carbohydrate moiety.
Identifier: GO:0006688
Synonyms: glycosphingolipid anabolism; glycosphingolipid biosynthesis; glycosphingolipid formation; glycosphingolipid synthesis; glycosylceramide biosynthetic process
Parent terms: is a glycosphingolipid metabolic process; is a glycolipid biosynthetic process; is a sphingolipid biosynthetic process
Child terms with annotated genes: mannosyl-inositol phosphorylceramide biosynthetic process (8)
